Organism: Rattus norvegicus
Source: Gene Ontology annotations
Aspect: cellular component
Evidence codes: ISO sequence orthology

Genes annotated directly (1):
- Adamts9 (ADAM metallopeptidase with thrombospondin type 1 motif, 9): located in, ISO

GO term: peri-centrosomal recycling endosome
A recycling endosome that is organized around the microtubule organizing center, close to the nucleus. This is the main recycling endosome of most cells. It receives input from the Golgi as well as recycled molecules from early endosomes.
Identifier: GO:0098832
Parent terms: is a recycling endosome
